integrin alpha2-beta1 complex
Mus musculus, Gene Ontology annotations

An integrin complex that comprises one alpha2 subunit and one beta1 subunit.

Identifier: GO:0034666
Synonyms: VLA-2 complex
Parent terms: is a integrin complex
Aspect: cellular component
Evidence codes: IBA biological aspect of ancestor; IEA electronic annotation; ISO sequence orthology

Genes annotated directly (3):
- Itga2 (integrin alpha 2): part of, IBA; IEA; ISO
- Itgb1 (integrin beta 1 (fibronectin receptor beta)): part of, IEA; ISO
- Lyn (Lyn proto-oncogene, Src family tyrosine kinase): part of, ISO
